Kinase: CDK14 (cyclin dependent kinase 14)
Species: Homo sapiens
Database: PTMsigDB
Category: kinase substrate sites curated by PhosphoSitePlus

Substrates and sites (4):
- CCNY (cyclin Y): S73; S71; S83; S295; S288; T67
- LRP6 (LDL receptor related protein 6): S1490
- PPP1R2 (protein phosphatase 1 regulatory inhibitor subunit 2): S87
- TAGLN2 (transgelin 2): S83; S163
